Set: Early onset torsion dystonia
Species: Homo sapiens
Database: Enrichr library DisGeNET
Set type: genes associated with a disease
Resource: https://www.disgenet.org

Genes (21):
CIZ1 CFTR SLC6A3 ANO3 APP GNAL SYNE3 DYT7 DYT13 SLC35G1 GRM5 AAAS AAA1 THAP1 TBP DNAH8 HPCA GCH1 TOR1A ASS1 ATM
